# ZNF658 (zinc finger protein 658)

Organism: Homo sapiens
Source: ChEA3 tissue library, endocrine glands
Content: genes co-expressed with the factor in samples of this tissue

Co-expressed genes (300):
NIP7P3, ATG4C, ZNF658B, RP11-375N15.1, NANOGP5, DDX59, RP11-566K19.9, AGGF1P1, PTPN2P1, RP11-410L14.1, KRT18P62, PCDHB3, RP11-432B6.3, RP11-332L8.1, RP11-809H16.3, MTATP6P15, RP11-1110J8.1, KRT18P18, RP11-207F8.1, OR2AT4, RP11-261C10.8, RP11-432M8.5, OR2Z1, AP000949.1, RP11-1360M22.2,
PRAMEF34P, AC012354.8, MMP26, RP11-1081L13.5, NCAPGP1, OOSP2, KRTAP12-1, H1-7, RP11-321E2.2, CYCSP34, RP11-551G24.3, GARIN3P1, GOLGA6L6, PRG2, RP3-389A20.5, RPTN, FOXD4L4, RP11-588D3.1, NOS2P1, RPL23AP21, VCY, VCY1B, SLC9B1P1, RP11-113D6.3, RP11-626K17.5,
SUN5, LILRP2, SLC9B1P2, KRT36, RP11-578F21.4, CH17-13I23.1, RP11-639F1.2, RP3-405J10.5, SLC6A6P1, RP11-776K3.1, NF1P12, MTCO3P15, BDP1P, OCM2, PKD2L1, AC090960.1, CDY6P, RP11-109E12.4, FAM217A, RP4-682C21.2, STSP1, BNIP3P26, DEFB122, SNRPGP15, CICP24,
TAS2R31, ZNF705B, CICP17, NANOS2, OR51B6, CTC-479C5.6, RP11-1180F24.1, NPM1P8, HACL1, RNASE7, Z95704.3, IFNW1, AGGF1P10, SETP10, CT45A5, LYPD2, BBS4, RP11-433C9.3, RP11-616K22.1, MBD3L2, RP11-582E3.4, ANXA2R, ANGPTL3, TMEM232, KRT8P15,
NMUR2, ALG1L14P, RP11-110J1.2, RP11-333E13.2, VN1R110P, RP11-157L3.9, AC005477.1, RP5-837I24.5, FAM187B, RP11-278L15.7, GS1-124K5.9, UNC93B6, RP13-638C3.6, RFESDP1, ASCL3, KRT33B, PARP4P1, RP11-449D8.3, RP11-676F20.2, RP11-529A4.9, DNAJB14, RNASEH2CP1, CTD-2262B20.1, TAS1R2, TPM3P1,
RP11-44N12.4, GS1-388B5.3, RP11-358N4.5, MAGEB6, SI, SYT10, RP11-107G24.3, KNOP1P2, IL1RAPL2, MRPL49P1, GLE1, RP11-492I2.1, RPS3AP54, THAP12P6, SVOPL, AC006335.2, CSPG4P4Y, CSPG4P3Y, OPN1SW, KRT18P63, AOX3P, SLC25A31, RPL7P61, GUCA1B, ZNF603P,
KCNK4, RPL21P5, BPIFA3, LRRCC1, NRL, METTL24, COL25A1, RPS3AP44, PPP3R2, AC092568.1, NPM1P29, GPR20, RP11-344N10.4, RP11-552E4.3, RP1-99E18.2, IRGC, RP11-505K9.3, PPP1R26P4, RP11-488L18.3, AC009945.4, RPL18AP14, ANKRD35, FTLP13, KRTAP5-5, MTCO1P52,
RP1-85D24.2, SMARCA1, GRIN3A, FDPSP6, ADAM20P2, ATP5MGP4, CALM1P1, PTP4A1P7, RP4-535B20.2, ASS1P7, TRIM43B, MTATP6P3, TRPV5, RP11-101E19.8, UQCRFS1P3, RP11-558F24.2, ENPP3, LIM2, CTD-2054N24.1, ABHD17AP1, AC093162.5, GPAA1P1, ZSWIM5, AL356053.1, PDCD2,
AP000889.1, RP11-1134I14.2, CLCA4, SLC9B1P4, RSPRY1, RP11-267D19.2, RP11-89K10.2, XXYAC-YM21GA2.1, RP11-75A9.1, ZNF589, NEK1, LIN28AP1, CHRNA10, DLX4, AQP12B, AGGF1P2, THUMPD1, C19orf18, AC012513.4, MTAP, ELL2P2, RP11-526D8.11, AC004754.3, INTS13, FAM201B,
GIT2, SLC22A15, ATP5F1AP8, RP11-15B17.2, CRHBP, RBM45, CYCSP51, MTERF3, TSPAN16, KRT8P4, RP11-643G16.3, VWA5A, RP11-756P10.3, CBLN2, MFF, OSGEPL1, FRG1EP, REG1CP, RAB1A, KCNK9, TUBB8P11, SKAP2, DDHD2, UNG, RP11-651P23.4,
OR2A7, CTC-559E9.6, PPP2R5E, RPL7AP60, C10orf88, AIMP1P1, ACSM3, AL138479.3, SPATA7, RP11-3J10.7, SLC25A46, KRTAP1-5, PRMT9, ZNF248, MRPL45, PPIAP9, ADCK1, OR1F12P, FAM47C, XPO7, POM121L9P, BBS12, PSMD10P1, PRRC1, BCAS2P1,
TNPO1P1, CHRM3, EIF4E, CICP9, UCHL5, EDEM3, TRIM32, ACSM1, ABCF2P1, HTATIP2, AC008850.3, RPL23AP97, ERCC8, RP1-85D24.3, CNOT7P2, SERPIND1, FBXO9, LDAH, PRSS57, CTB-158E9.2, UBE2J1, SLC35B3, HLCS, FZD2, ATP6V1G1P7
